Organism: Homo sapiens
Source: Enrichr library PFOCR Pathways 2023
Set type: genes read from a pathway figure of a published paper
Resource: https://pfocr.wikipathways.org/

Genes (11):
- APC (APC regulator of Wnt signaling pathway)
- CELSR2 (cadherin EGF LAG seven-pass G-type receptor 2)
- CELSR3 (cadherin EGF LAG seven-pass G-type receptor 3)
- FOXJ1 (forkhead box J1)
- FZD3 (frizzled class receptor 3)
- FZD8 (frizzled class receptor 8)
- NODAL (nodal growth differentiation factor)
- PITX2 (paired like homeodomain 2)
- RPGRIP1 (RPGR interacting protein 1)
- VANGL2 (VANGL planar cell polarity protein 2)
- WDPCP (WD repeat containing planar cell polarity effector)

Gene list: PMC6047740 F6
Study: PMC6047740
